Transcription factor: KDM4A (lysine demethylase 4A)
Organism: Homo sapiens
Source: TFLink, small- and large-scale evidence (part 2 of 4)

Targets, continued:
EFHD1, EFHD2, EFL1, EFNA1, EFNA2, EFNA3, EFNA4, EFNA5, EFNB1, EFNB2, EFNB3, EFR3A, EFR3B, EFS, EFTUD2, EGFL6, EGFL7, EGFLAM, EGFR, EGLN1, EGLN2, EGLN3, EGR1, EGR2, EGR3,
EGR4, EHBP1, EHBP1L1, EHD1, EHD2, EHD3, EHD4, EHHADH, EHMT1, EHMT2, EI24, EID1, EID2, EID2B, EID3, EIF1, EIF1AD, EIF1AX, EIF1AY, EIF1B, EIF2A, EIF2AK1, EIF2AK2, EIF2AK3, EIF2AK4,
EIF2B1, EIF2B2, EIF2B3, EIF2B4, EIF2B5, EIF2D, EIF2S1, EIF2S2, EIF2S3, EIF3A, EIF3B, EIF3D, EIF3E, EIF3G, EIF3H, EIF3I, EIF3J, EIF3K, EIF3L, EIF3M, EIF4A2, EIF4A3, EIF4E, EIF4E1B, EIF4E2,
EIF4E3, EIF4EBP1, EIF4EBP2, EIF4ENIF1, EIF4G1, EIF4G2, EIF4G3, EIF4H, EIF5, EIF5A, EIF5A2, EIF5B, EIF6, EIPR1, ELAC1, ELAC2, ELAPOR1, ELAPOR2, ELAVL1, ELAVL2, ELAVL3, ELAVL4, ELF1, ELF2, ELF3,
ELF4, ELFN2, ELK1, ELK3, ELK4, ELL2, ELL3, ELMO1, ELMO2, ELMO3, ELMOD1, ELMOD2, ELMOD3, ELN, ELOA, ELOB, ELOC, ELOF1, ELOVL1, ELOVL2, ELOVL3, ELOVL4, ELOVL5, ELOVL6, ELOVL7,
ELP1, ELP2, ELP3, ELP4, ELP5, ELP6, EMB, EMC1, EMC10, EMC2, EMC3, EMC4, EMC6, EMC7, EMC8, EMC9, EMD, EME1, EME2, EMG1, EMID1, EMILIN2, EMILIN3, EML1, EML2,
EML3, EML4, EML5, EML6, EMP2, EMP3, EMSY, EMX1, EMX2, EN1, EN2, ENAH, ENC1, ENDOD1, ENDOG, ENDOV, ENG, ENGASE, ENHO, ENKD1, ENKUR, ENO1, ENO2, ENO3, ENO4,
ENOPH1, ENOSF1, ENOX1, ENOX2, ENPP1, ENPP2, ENPP3, ENPP4, ENPP5, ENPP7, ENSA, ENTPD1, ENTPD2, ENTPD3, ENTPD4, ENTPD5, ENTPD6, ENTPD7, ENTPD8, ENTR1, ENTREP1, ENTREP2, ENTREP3, ENY2, EOGT,
EOLA1, EOLA2, EOMES, EP300, EP400, EP400P1, EPAS1, EPB41, EPB41L1, EPB41L2, EPB41L3, EPB41L4A, EPB41L4B, EPB42, EPC1, EPC2, EPCAM, EPDR1, EPG5, EPHA1, EPHA10, EPHA2, EPHA3, EPHA4, EPHA5,
EPHA6, EPHA7, EPHA8, EPHB1, EPHB2, EPHB3, EPHB4, EPHB6, EPHX1, EPHX3, EPHX4, EPM2A, EPM2AIP1, EPN1, EPN2, EPN3, EPO, EPOR, EPPK1, EPRS1, EPS15L1, EPS8, EPS8L1, EPS8L2, EPSTI1,
ERAL1, ERAP1, ERBB2, ERBB3, ERBB4, ERBIN, ERC1, ERC2, ERCC1, ERCC2, ERCC3, ERCC5, ERCC6, ERCC6L, ERCC6L2, ERCC8, EREG, ERF, ERFE, ERFL, ERG, ERG28, ERGIC1, ERGIC2, ERGIC3,
ERH, ERI1, ERI2, ERI3, ERICH1, ERICH3, ERICH5, ERICH6, ERICH6B, ERLEC1, ERLIN1, ERLIN2, ERMAP, ERMARD, ERMP1, ERN1, ERN2, ERO1A, ERO1B, ERP29, ERP44, ERRFI1, ERV3-1, ERVK3-1, ERVMER34-1,
ESAM, ESCO1, ESCO2, ESD, ESF1, ESPL1, ESPN, ESPNL, ESR1, ESR2, ESRP1, ESRP2, ESRRA, ESRRB, ESRRG, ESS2, ESYT1, ESYT2, ESYT3, ETF1, ETFA, ETFB, ETFBKMT, ETFDH, ETFRF1,
ETHE1, ETNK1, ETNK2, ETNPPL, ETS1, ETS2, ETV1, ETV2, ETV3, ETV4, ETV5, ETV6, ETV7, EVA1A, EVA1C, EVC, EVC2, EVI5, EVI5L, EVL, EWSR1, EXD1, EXD2, EXD3, EXO1,
EXO5, EXOC1, EXOC1L, EXOC2, EXOC3, EXOC3L1, EXOC4, EXOC5, EXOC6, EXOC6B, EXOC7, EXOC8, EXOG, EXOSC1, EXOSC10, EXOSC3, EXOSC4, EXOSC5, EXOSC6, EXOSC7, EXOSC8, EXOSC9, EXPH5, EXT1, EXT2,
EXTL1, EXTL2, EXTL3, EYA1, EYA2, EYA3, EYA4, EZH1, EZH2, EZR, F11R, F12, F13A1, F2R, F2RL1, F3, F8, FA2H, FAABTP, FAAH, FAAH2, FAAP100, FAAP20, FAAP24, FABP3,
FABP5, FADD, FADS1, FADS2, FADS3, FADS6, FAF1, FAF2, FAH, FAHD1, FAHD2A, FAHD2B, FAIM, FAIM2, FAM107B, FAM110A, FAM110B, FAM110C, FAM111A, FAM111B, FAM114A1, FAM114A2, FAM117A, FAM117B, FAM120A,
FAM120A2P, FAM120AOS, FAM120B, FAM120C, FAM124A, FAM131A, FAM131B, FAM131C, FAM133A, FAM133B, FAM135A, FAM135B, FAM13A, FAM13C, FAM149A, FAM149B1, FAM151B, FAM156A, FAM161A, FAM161B, FAM162A, FAM162B, FAM163A, FAM167A, FAM168A,
FAM168B, FAM169A, FAM171A1, FAM171A2, FAM171B, FAM174A, FAM174B, FAM174C, FAM177A1, FAM178B, FAM181B, FAM182B, FAM184A, FAM184B, FAM185A, FAM187A, FAM193A, FAM193B, FAM199X, FAM204A, FAM20A, FAM20B, FAM20C, FAM216A, FAM217A,
FAM217B, FAM218A, FAM219A, FAM219B, FAM220A, FAM221B, FAM222A, FAM222B, FAM227A, FAM227B, FAM228B, FAM229A, FAM229B, FAM234A, FAM234B, FAM237A, FAM237B, FAM240C, FAM241A, FAM241B, FAM24B, FAM32A, FAM3A, FAM3B, FAM3C,
FAM43A, FAM43B, FAM47E, FAM50A, FAM50B, FAM53A, FAM53B, FAM53C, FAM76A, FAM76B, FAM78A, FAM78B, FAM81A, FAM86B2, FAM86C1P, FAM89A, FAM89B, FAM8A1, FAM91A1, FAN1, FANCA, FANCB, FANCC, FANCD2, FANCE,
FANCG, FANCI, FANCM, FANK1, FAR1, FAR2, FARP1, FARP2, FARS2, FARSA, FARSB, FAS, FASN, FASTK, FASTKD1, FASTKD2, FASTKD3, FASTKD4, FASTKD5, FAT1, FAT4, FAU, FAXC, FAXDC2, FBF1,
FBH1, FBL, FBLIM1, FBLL1, FBLN1, FBLN2, FBLN5, FBLN7, FBN1, FBN2, FBN3, FBP1, FBRS, FBRSL1, FBXL12, FBXL13, FBXL14, FBXL15, FBXL16, FBXL17, FBXL18, FBXL19, FBXL2, FBXL20, FBXL3,
FBXL4, FBXL5, FBXL6, FBXL7, FBXL8, FBXL9P, FBXO10, FBXO11, FBXO15, FBXO16, FBXO17, FBXO2, FBXO21, FBXO22, FBXO24, FBXO27, FBXO3, FBXO30, FBXO31, FBXO32, FBXO33, FBXO34, FBXO36, FBXO38, FBXO39,
FBXO4, FBXO41, FBXO42, FBXO43, FBXO44, FBXO45, FBXO48, FBXO5, FBXO6, FBXO7, FBXO8, FBXO9, FBXW11, FBXW2, FBXW4, FBXW5, FBXW7, FBXW8, FBXW9, FCF1, FCGRT, FCHO1, FCHO2, FCHSD1, FCHSD2,
FCMR, FCRL6, FCRLB, FCSK, FDFT1, FDPS, FDX1, FDX2, FDXACB1, FDXR, FECH, FEM1A, FEM1B, FEM1C, FEN1, FER, FER1L5, FERD3L, FERMT1, FERMT2, FERRY3, FES, FEV, FEZ1, FEZF1,
FFAR4, FGD1, FGD3, FGD4, FGD5, FGD6, FGF1, FGF10, FGF11, FGF12, FGF13, FGF14, FGF16, FGF18, FGF19, FGF2, FGF20, FGF22, FGF3, FGF4, FGF5, FGF8, FGF9, FGFBP3, FGFR1,
FGFR1OP2, FGFR2, FGFR3, FGFR4, FGFRL1, FGGY, FH, FHAD1, FHDC1, FHIP1A, FHIP1B, FHIP2A, FHIP2B, FHIT, FHL1, FHL3, FHOD1, FHOD3, FIBCD1, FIBIN, FIBP, FICD, FIG4, FIGLA, FIGN,
FIGNL2, FILIP1L, FIMP1, FIP1L1, FIRRM, FIS1, FITM2, FIZ1, FJX1, FKBP10, FKBP11, FKBP14, FKBP15, FKBP1A, FKBP1B, FKBP2, FKBP3, FKBP4, FKBP7, FKBP8, FKBP9, FKBPL, FKRP, FKTN, FLACC1,
FLAD1, FLCN, FLI1, FLII, FLNA, FLNC, FLOT1, FLOT2, FLRT2, FLRT3, FLT1, FLT3, FLT3LG, FLT4, FLVCR1, FLVCR2, FLYWCH1, FLYWCH2, FMC1, FMN1, FMNL1, FMNL2, FMNL3, FMO5, FMOD,
FMR1, FN1, FN3K, FN3KRP, FNBP1, FNBP1L, FNBP4, FNDC1, FNDC10, FNDC11, FNDC3A, FNDC3B, FNDC4, FNDC5, FNDC8, FNIP1, FNIP2, FNTA, FOCAD, FOLR1, FOLR2, FOLR3, FOS, FOSB, FOSL2,
FOXA1, FOXA2, FOXA3, FOXB1, FOXB2, FOXC1, FOXC2, FOXD1, FOXD3, FOXD4, FOXE1, FOXE3, FOXF1, FOXF2, FOXG1, FOXH1, FOXI2, FOXI3, FOXJ1, FOXJ2, FOXJ3, FOXK1, FOXK2, FOXL1, FOXL2,
FOXL2NB, FOXL3, FOXM1, FOXN2, FOXN3, FOXN4, FOXO1, FOXO3, FOXO4, FOXO6, FOXP1, FOXP2, FOXP4, FOXQ1, FOXRED1, FOXRED2, FPGS, FPGT, FRA10AC1, FRAS1, FRAT1, FRAT2, FREM2, FREM3, FRG1,
FRMD1, FRMD3, FRMD4A, FRMD4B, FRMD5, FRMD6, FRMD8, FRMPD1, FRMPD4, FRRS1, FRRS1L, FRS2, FRS3, FRY, FRYL, FRZB, FSAF1, FSCN1, FSD1, FSD1L, FSIP1, FSIP2, FST, FSTL1, FSTL3,
FSTL4, FSTL5, FTCD, FTCDNL1, FTH1, FTL, FTO, FTSJ1, FUBP1, FUBP3, FUCA1, FUCA2, FUNDC1, FUNDC2, FURIN, FUS, FUT2, FUT4, FUT8, FUT9, FUZ, FXN, FXR1, FXR2, FXYD3,
FXYD5, FXYD6, FXYD7, FYB2, FYCO1, FYN, FYRD1, FYTTD1, FZD1, FZD10, FZD2, FZD3, FZD4, FZD5, FZD6, FZD7, FZD8, FZD9, FZR1, G0S2, G2E3, G3BP1, G3BP2, G6PC3, G6PD,
GAA, GAB1, GAB2, GABARAP, GABARAPL1, GABARAPL2, GABBR1, GABBR2, GABPA, GABPB1, GABPB2, GABRA1, GABRA2, GABRA3, GABRA4, GABRA5, GABRA6, GABRB1, GABRB2, GABRB3, GABRD, GABRE, GABRG1, GABRG3, GABRQ,
GAD1, GAD2, GADD45B, GADD45G, GADD45GIP1, GADL1, GAK, GAL3ST1, GALC, GALE, GALK1, GALK2, GALM, GALNS, GALNT1, GALNT10, GALNT11, GALNT12, GALNT13, GALNT14, GALNT16, GALNT17, GALNT18, GALNT2, GALNT3,
GALNT4, GALNT5, GALNT6, GALNT7, GALNT8, GALNT9, GALNTL6, GALR1, GALR2, GALT, GAMT, GAN, GANC, GAPDH, GAPVD1, GAR1, GAREM1, GAREM2, GARIN5A, GARNL3, GARRE1, GARS1, GART, GAS1, GAS2,
GAS2L1, GAS2L3, GAS6, GAS7, GASK1A, GATA3, GATA4, GATA5, GATA6, GATAD1, GATAD2A, GATAD2B, GATB, GATC, GATD1, GATM, GBA1, GBA2, GBF1, GBGT1, GBX1, GBX2, GCA, GCAT, GCC1,
GCC2, GCDH, GCFC2, GCGR, GCH1, GCHFR, GCKR, GCLC, GCLM, GCM2, GCN1, GCNT2, GCSH, GDA, GDAP1, GDAP1L1, GDAP2, GDE1, GDF1, GDF10, GDF11, GDF15, GDF3, GDF5, GDF6,
GDF7, GDF9, GDI1, GDI2, GDNF, GDPD1, GDPD5, GDPGP1, GEM, GEMIN2, GEMIN4, GEMIN5, GEMIN6, GEMIN7, GEMIN8, GEN1, GET1, GET4, GFAP, GFER, GFI1, GFI1B, GFM1, GFM2, GFOD1,
GFOD2, GFPT1, GFPT2, GFRA1, GFRA2, GFRA3, GFUS, GFY, GGA1, GGA2, GGA3, GGCT, GGCX, GGH, GGN, GGNBP2, GGPS1, GGT7, GHDC, GHITM, GHR, GHRHR, GHRL, GHSR, GID4,
GID8, GIGYF2, GIMAP4, GIMD1, GIN1, GINM1, GINS1, GINS2, GINS4, GIPC1, GIPC2, GIPC3, GIPR, GIT1, GIT2, GJA1, GJA3, GJA4, GJA5, GJB2, GJB3, GJB4, GJB6, GJC1, GJC3,
GJD2, GJD3, GK, GK5, GKAP1, GLB1, GLB1L, GLB1L3, GLCCI1, GLCE, GLDC, GLDN, GLE1, GLG1, GLI1, GLI2, GLI3, GLI4, GLIPR1L1, GLIPR2, GLIS1, GLIS2, GLIS3, GLMN, GLMP,
GLO1, GLOD4, GLOD5, GLP1R, GLRA1, GLRA3, GLRB, GLRX, GLRX2, GLRX3, GLRX5, GLS, GLS2, GLT1D1, GLT8D1, GLT8D2, GLTP, GLUD1, GLUL, GLYATL1, GLYATL2, GLYCTK, GLYR1, GM2A, GMCL1,
GMDS, GMEB2, GMFB, GMFG, GMIP, GMNC, GMNN, GMPPA, GMPPB, GMPR, GMPR2, GMPS, GNA11, GNA12, GNA13, GNA14, GNAI1, GNAI2, GNAI3, GNAL, GNAO1, GNAQ, GNAS, GNAT2, GNAZ,
GNB1, GNB1L, GNB2, GNB3, GNB4, GNB5, GNE, GNG10, GNG11, GNG12, GNG2, GNG3, GNG4, GNG5, GNG7, GNG8, GNL1, GNL2, GNL3, GNL3L, GNMT, GNPAT, GNPDA1, GNPDA2, GNPNAT1,
GNPTAB, GNPTG, GNS, GOLGA1, GOLGA2, GOLGA3, GOLGA4, GOLGA5, GOLGA7, GOLGA7B, GOLGA8A, GOLGA8B, GOLGB1, GOLIM4, GOLM1, GOLM2, GOLPH3, GOLPH3L, GOLT1A, GOLT1B, GON4L, GON7, GOPC, GORAB, GORASP1,
GORASP2, GOSR1, GOSR2, GOT1, GOT2, GP1BB, GPAA1, GPALPP1, GPAM, GPANK1, GPAT3, GPAT4, GPATCH1, GPATCH11, GPATCH2, GPATCH2L, GPATCH3, GPATCH4, GPATCH8, GPBP1, GPBP1L1, GPC1, GPC2, GPC3, GPC4,
GPC6, GPCPD1, GPD1L, GPD2, GPHA2, GPHN, GPHRA, GPI, GPKOW, GPLD1, GPM6A, GPM6B, GPN2, GPN3, GPR101, GPR107, GPR108, GPR12, GPR135, GPR137, GPR137B, GPR137C, GPR139, GPR143, GPR146,
GPR148, GPR150, GPR153, GPR155, GPR156, GPR157, GPR158, GPR160, GPR161, GPR162, GPR173, GPR176, GPR180, GPR19, GPR21, GPR26, GPR27, GPR3, GPR37, GPR37L1, GPR39, GPR50, GPR6, GPR61, GPR63,
GPR68, GPR75, GPR78, GPR83, GPR85, GPRASP1, GPRASP2, GPRASP3, GPRC5A, GPRC5B, GPRC5C, GPRIN1, GPRIN2, GPRIN3, GPS1, GPS2, GPSM1, GPSM2, GPSM3, GPT, GPT2, GPX1, GPX2, GPX3, GPX4,
GPX7, GPX8, GRAMD1A, GRAMD1B, GRAMD1C, GRAMD2A, GRAMD2B, GRAMD4, GRB10, GRB14, GRB2, GRB7, GREB1, GREB1L, GREM1, GREM2, GRHL1, GRHL2, GRHPR, GRIA1, GRIA2, GRIA3, GRIA4, GRID1, GRID2,
GRID2IP, GRIK1, GRIK2, GRIK3, GRIK4, GRIK5, GRIN1, GRIN2A, GRIN2B, GRIN2C, GRIN2D, GRIN3A, GRIN3B, GRINA, GRIP1, GRK3, GRK4, GRK5, GRK6, GRM1, GRM2, GRM3, GRM5, GRM6, GRM7,
GRM8, GRN, GRP, GRPEL1, GRPEL2, GRPR, GRSF1, GRWD1, GSAP, GSC, GSC2, GSDMA, GSDMB, GSDMD, GSDME, GSE1, GSG1L, GSK3A, GSK3B, GSKIP, GSN, GSPT1, GSPT2, GSR, GSS,
GSTA4, GSTCD, GSTK1, GSTM1, GSTM2, GSTM4, GSTM5, GSTO1, GSTO2, GSTZ1, GSX1, GSX2, GTF2A1, GTF2A2, GTF2B, GTF2E1, GTF2E2, GTF2F1, GTF2F2, GTF2H1, GTF2H3, GTF2H4, GTF2H5, GTF2I, GTF2IRD1,
GTF2IRD2B, GTF3A, GTF3C1, GTF3C2, GTF3C3, GTF3C4, GTF3C5, GTF3C6, GTPBP1, GTPBP10, GTPBP2, GTPBP3, GTPBP4, GTPBP6, GTPBP8, GTSE1, GUCD1, GUCY1A2, GUCY1B1, GUCY2D, GUF1, GUK1, GULP1, GUSB, GVQW3,
GXYLT1, GXYLT2, GYG1, GYG2, GYPC, GYS1, GZF1, H1-0, H1-10, H1-2, H1-3, H1-4, H1-5, H1-8, H2AC11, H2AC12, H2AC21, H2AC25, H2AC4, H2AC6, H2AJ, H2AX, H2AZ1, H2AZ2, H2BC11,
H2BC12, H2BC13, H2BC17, H2BC21, H2BC26, H2BC4, H2BC5, H3-3A, H3C1, H4C1, H6PD, HAAO, HABP4, HACD1, HACD2, HACD3, HACD4, HACE1, HACL1, HACL2, HADH, HADHA, HADHB, HAGH, HAGHL,
HAL, HAND1, HAND2, HAP1, HAPLN1, HAPLN3, HAPLN4, HAPSTR1, HARBI1, HARS1, HARS2, HAS1, HAS2, HAS3, HASPIN, HAT1, HAUS1, HAUS2, HAUS3, HAUS4, HAUS5, HAUS6, HAUS7, HAUS8, HAVCR2,
HAX1, HBEGF, HBM, HBP1, HBQ1, HBS1L, HCCS, HCFC1, HCFC1R1, HCFC2, HCK, HCLS1, HCN1, HCN2, HCN3, HCN4, HCRTR1, HCST, HDAC1, HDAC10, HDAC11, HDAC3, HDAC4, HDAC5, HDAC6,
HDAC7, HDAC8, HDAC9, HDDC2, HDDC3, HDGF, HDGFL2, HDGFL3, HDHD2, HDHD3, HDHD5, HDIP1, HDLBP, HDX, HEATR1, HEATR4, HEATR5A, HEATR5B, HEATR6, HEBP1, HEBP2, HECA, HECTD1, HECTD2, HECTD3,
HECTD4, HECW1, HECW2, HEG1, HELB, HELLS, HELQ, HELT, HELZ, HELZ2, HEMK1, HEMK2, HENMT1, HEPHL1, HERC1, HERC3, HERC4, HERC5, HERC6, HERPUD1, HERPUD2, HES1, HES2, HES3, HES4,
HES5, HES6, HES7, HESX1, HEXA, HEXB, HEXD, HEXIM1, HEXIM2, HEY1, HEY2, HEYL, HFE, HFM1, HGH1, HGS, HGSNAT, HHAT, HHEX, HHIP, HHIPL1, HIBADH, HIBCH, HIC1, HID1,
HIF1AN, HIF3A, HIGD1A, HIGD2A, HIGD2B, HIKESHI, HILPDA, HINFP, HINT2, HINT3, HIP1, HIP1R, HIPK1, HIPK2, HIRA, HIRIP3, HIVEP1, HIVEP2, HIVEP3, HJURP, HJV, HK1, HK2, HKDC1, HLA-A,
HLA-B, HLA-C, HLA-DMB, HLA-DPA1, HLA-DPB1, HLA-DRA, HLA-DRB1, HLA-F, HLCS, HLF, HLTF, HLX, HM13, HMBOX1, HMBS, HMCES, HMCN1, HMCN2, HMG20A, HMG20B, HMGA1, HMGA2, HMGB1, HMGB2, HMGB3,
HMGB4, HMGCL, HMGCLL1, HMGCR, HMGN1, HMGN2, HMGN3, HMGN4, HMGN5, HMGXB3, HMGXB4, HMMR, HMOX2, HMSD, HMX1, HMX2, HMX3, HNF1B, HNF4A, HNF4G, HNRNPA0, HNRNPA1, HNRNPA2B1, HNRNPA3, HNRNPAB,
HNRNPC, HNRNPD, HNRNPDL, HNRNPF, HNRNPH1, HNRNPH2, HNRNPH3, HNRNPK, HNRNPL, HNRNPLL, HNRNPM, HNRNPR, HNRNPUL1, HNRNPUL2, HNRNPUL2-BSCL2, HOATZ, HOGA1, HOMER1, HOMER2, HOMER3, HOMEZ, HOOK1, HOOK2, HOOK3, HORMAD2,
HOXA1, HOXA13, HOXA3, HOXA4, HOXA5, HOXA6, HOXA7, HOXA9, HOXB13, HOXB3, HOXB7, HOXC10, HOXC13, HOXC4, HOXC6, HOXD1, HOXD10, HOXD12, HOXD13, HOXD3, HOXD8, HOXD9, HP1BP3, HPCA, HPCAL1,
HPCAL4, HPDL, HPF1, HPGD, HPRT1, HPS1, HPS3, HPS4, HPS5, HPS6, HPSE, HPSE2, HRAS, HRH1, HRH2, HRH3, HRK, HROB, HS1BP3, HS2ST1, HS3ST1, HS3ST2, HS3ST3A1, HS3ST3B1, HS3ST4,
HS3ST5, HS3ST6, HS6ST1, HS6ST3, HSBP1, HSBP1L1, HSCB, HSD11B1L, HSD11B2, HSD17B1, HSD17B10, HSD17B11, HSD17B12, HSD17B14, HSD17B4, HSD17B6, HSD17B8, HSD3B7, HSDL1, HSDL2, HSF1, HSF2, HSF2BP, HSF4, HSP90AA1,
HSP90AB1, HSP90B1, HSPA12A, HSPA12B, HSPA13, HSPA14, HSPA1A, HSPA1B, HSPA1L, HSPA2, HSPA4, HSPA4L, HSPA5, HSPA6, HSPA8, HSPA9, HSPB1, HSPB6, HSPB8, HSPB9, HSPBAP1, HSPBP1, HSPE1, HSPE1-MOB4, HSPG2,
HSPH1, HTATIP2, HTATSF1, HTD2, HTR1A, HTR1B, HTR1E, HTR2C, HTR3A, HTR3B, HTR3C, HTR3E, HTR4, HTR5A, HTR6, HTR7, HTRA1, HTRA2, HTRA3, HTRA4, HTT, HUNK, HUS1, HUWE1, HVCN1,
HYAL2, HYAL3, HYAL4, HYCC1, HYCC2, HYDIN, HYI, HYKK, HYLS1, HYOU1, IARS1, IARS2, IBA57, IBTK, ICA1, ICA1L, ICAM1, ICAM3, ICAM4, ICAM5, ICE2, ICMT, ID1, ID2, ID3,
ID4, IDE, IDH1, IDH2, IDH3A, IDH3B, IDH3G, IDI1, IDNK, IDUA, IER2, IER3, IER3IP1, IER5, IER5L, IFFO1, IFFO2, IFI27L1, IFI27L2, IFI30, IFI35, IFI44, IFI6, IFIH1, IFIT1B,
IFIT5, IFITM10, IFITM2, IFNAR1, IFNAR2, IFNG, IFNGR1, IFNGR2, IFNL3, IFNL4, IFNLR1, IFRD1, IFRD2, IFT122, IFT140, IFT172, IFT20, IFT22, IFT25, IFT27, IFT38, IFT46, IFT52, IFT54, IFT56,
IFT57, IFT70A, IFT70B, IFT74, IFT80, IFT81, IFT88, IFTAP, IGDCC3, IGDCC4, IGF1R, IGF2, IGF2BP1, IGF2BP2, IGF2BP3, IGF2R, IGFBP1, IGFBP2, IGFBP3, IGFBP4, IGFBP5, IGFBP6, IGFBP7, IGFBPL1, IGFL4,
IGFLR1, IGHMBP2, IGKV2D-40, IGKV6D-41, IGLON5, IGLV1-47, IGSF10, IGSF11, IGSF21, IGSF22, IGSF3, IGSF8, IGSF9, IGSF9B, IHH, IK, IKBIP, IKBKB, IKBKE, IKBKG, IKZF1, IKZF2, IKZF3, IKZF4, IKZF5,
IL10RA, IL10RB, IL11, IL11RA, IL12A, IL12B, IL12RB1, IL12RB2, IL13, IL13RA1, IL15, IL15RA, IL17D, IL17RA, IL17RB, IL17RC, IL17RD, IL17RE, IL17REL, IL18R1, IL1R1, IL1RAP, IL1RAPL1, IL1RAPL2, IL20RA,
IL23A, IL27RA, IL2RB, IL36A, IL4I1, IL4R, IL5, IL5RA, IL6R, IL6ST, IL7, ILDR1, ILDR2, ILF2, ILF3, ILK, ILKAP, ILRUN, IMMP1L, IMMP2L, IMMT, IMP4, IMPA1, IMPA2, IMPACT,
IMPDH1, IMPDH2, IMPG1, INA, INAFM1, INAFM2, INAVA, INCA1, INCENP, INF2, ING1, ING2, ING3, ING4, ING5, INHA, INHBA, INHBB, INIP, INKA1, INKA2, INO80, INO80B, INO80B-WBP1, INO80C,
INO80D, INO80E, INPP1, INPP4A, INPP4B, INPP5A, INPP5B, INPP5E, INPP5F, INPP5K, INPPL1, INSC, INSIG1, INSIG2, INSM1, INSM2, INSR, INSRR, INSYN1, INSYN2A, INSYN2B, INTS1, INTS10, INTS11, INTS12,
INTS13, INTS14, INTS15, INTS2, INTS3, INTS4, INTS5, INTS6, INTS6L, INTS7, INTS8, INTS9, INTU, INVS, IP6K1, IP6K2, IPCEF1, IPMK, IPO11, IPO13, IPO4, IPO5, IPO7, IPO8, IPPK,
IQANK1, IQCB1, IQCC, IQCE, IQCF3, IQCH, IQCJ, IQCJ-SCHIP1, IQCK, IQGAP1, IQGAP2, IQGAP3, IQSEC1, IQSEC2, IQUB, IRAK1, IRAK1BP1, IRAK2, IRAK3, IRAK4, IREB2, IRF1, IRF2, IRF2BP1, IRF2BP2,
IRF2BPL, IRF3, IRF4, IRF6, IRF7, IRF8, IRGQ, IRS1, IRS2, IRS4, IRX1, IRX2, IRX2-DT, IRX3, IRX4, IRX5, IRX6, ISCA1, ISCA2, ISCU, ISG15, ISG20L2, ISL1, ISL2, ISLR2,
ISM1, ISM2, ISOC1, ISOC2, IST1, ISY1, ISYNA1, ITCH, ITFG1, ITFG2, ITGA1, ITGA11, ITGA2, ITGA2B, ITGA3, ITGA4, ITGA5, ITGA6, ITGA7, ITGA8, ITGA9, ITGAE, ITGAV, ITGB1, ITGB1BP1,
ITGB2, ITGB3, ITGB3BP, ITGB4, ITGB5, ITGB7, ITGB8, ITIH5, ITK, ITLN2, ITM2A, ITM2B, ITM2C, ITPA, ITPK1, ITPKA, ITPKB, ITPKC, ITPR1, ITPR2, ITPR3, ITPRID2, ITPRIP, ITPRIPL1, ITPRIPL2,
ITSN1, ITSN2, IVD, IVNS1ABP, IWS1, IZUMO1, IZUMO2, IZUMO4, JADE1, JADE2, JADE3, JAG1, JAG2, JAGN1, JAK1, JAK2, JAK3, JAKMIP1, JAKMIP2, JAKMIP3, JAM2, JAM3, JARID2, JAZF1, JDP2,
JHY, JKAMP, JMJD1C, JMJD4, JMJD6, JMJD7, JMJD8, JMY, JOSD1, JOSD2, JPH1, JPH3, JPH4, JPT1, JPT2, JRK, JRKL, JSRP1, JTB, JUN, JUNB, JUND, JUP, KALRN, KANK1,
KANK2, KANK3, KANK4, KANSL1, KANSL1L, KANSL2, KANSL3, KANTR, KARS1, KAT14, KAT2A, KAT2B, KAT5, KAT6A, KAT6B, KAT7, KAT8, KATNA1, KATNAL1, KATNAL2, KATNB1, KATNBL1, KATNIP, KAZALD1, KAZN,
KBTBD11, KBTBD12, KBTBD2, KBTBD3, KBTBD4, KBTBD6, KBTBD7, KBTBD8, KCMF1, KCNA1, KCNA3, KCNA4, KCNA5, KCNA6, KCNA7, KCNAB2, KCNAB3, KCNB1, KCNB2, KCNC1, KCNC2, KCNC3, KCNC4, KCND1, KCND2,
KCND3, KCNE5, KCNF1, KCNG1, KCNG3, KCNH1, KCNH2, KCNH3, KCNH4, KCNH5, KCNH6, KCNH7, KCNH8, KCNIP1, KCNIP2, KCNIP3, KCNIP4, KCNJ1, KCNJ10, KCNJ11, KCNJ12, KCNJ2, KCNJ3, KCNJ4, KCNJ5,
KCNJ5-AS1, KCNJ6, KCNJ8, KCNK1, KCNK10, KCNK12, KCNK13, KCNK15, KCNK17, KCNK2, KCNK3, KCNK4, KCNK5, KCNK6, KCNK9, KCNMA1, KCNMB3, KCNMB4, KCNN1, KCNN2, KCNN3, KCNQ1, KCNQ2, KCNQ3, KCNQ4,
KCNQ5, KCNS1, KCNS2, KCNS3, KCNT1, KCNT2, KCNV1, KCP, KCTD1, KCTD10, KCTD11, KCTD12, KCTD13, KCTD15, KCTD16, KCTD17, KCTD18, KCTD19, KCTD2, KCTD20, KCTD21, KCTD3, KCTD5, KCTD6, KCTD7,
KCTD8, KCTD9, KDELR1, KDELR2, KDELR3, KDF1, KDM1A, KDM1B, KDM2A, KDM2B, KDM3A, KDM3B, KDM4A, KDM4B, KDM4D, KDM5A, KDM5B, KDM5C, KDM5D, KDM6A, KDM6B, KDM7A, KDM8, KDR, KDSR,
KEAP1, KHDC1, KHDC4, KHDRBS1, KHDRBS2, KHDRBS3, KHK, KHNYN, KHSRP, KIAA0040, KIAA0232, KIAA0319, KIAA0319L, KIAA0513, KIAA0586, KIAA0753, KIAA0825, KIAA0930, KIAA1143, KIAA1191, KIAA1210, KIAA1217, KIAA1328, KIAA1549, KIAA1549L,
KIAA1586, KIAA1614, KIAA1671, KIAA1755, KIAA1958, KICS2, KIDINS220, KIF11, KIF12, KIF13A, KIF13B, KIF14, KIF15, KIF16B, KIF17, KIF18A, KIF18B, KIF19, KIF1A, KIF1B, KIF1C, KIF20A, KIF20B, KIF21A, KIF21B,
KIF22, KIF23, KIF26A, KIF26B, KIF27, KIF2A, KIF2C, KIF3A, KIF3B, KIF3C, KIF4A, KIF5A, KIF5B, KIF5C, KIF6, KIF7, KIF9, KIFBP, KIFC1, KIFC2, KIFC3, KIN, KIRREL1, KIRREL2, KIRREL3,
KISS1R, KIT, KITLG, KIZ, KL, KLC1, KLC2, KLC3, KLC4, KLF10, KLF11, KLF13, KLF14, KLF15, KLF16, KLF2, KLF3, KLF4, KLF5, KLF6, KLF7, KLF8, KLHDC1, KLHDC10, KLHDC2,
KLHDC3, KLHDC4, KLHDC8A, KLHDC8B, KLHDC9, KLHL10, KLHL13, KLHL14, KLHL17, KLHL18, KLHL2, KLHL20, KLHL21, KLHL22, KLHL23, KLHL24, KLHL26, KLHL27, KLHL28, KLHL29, KLHL31, KLHL32, KLHL35, KLHL36, KLHL42,
KLHL5, KLHL7, KLHL8, KLHL9, KLK1, KLK10, KLK11, KLK13, KLK2, KLK4, KLK6, KLK7, KLK8, KLLN, KLRG1, KLRG2, KMT2A, KMT2B, KMT2C, KMT2D, KMT2E, KMT5A, KMT5B, KMT5C, KNDC1,
KNL1, KNOP1, KNSTRN, KNTC1, KPNA1, KPNA2, KPNA3, KPNA4, KPNA5, KPNA6, KPNB1, KPTN, KRABD2, KRABD3, KRABD4, KRAS, KRCC1, KREMEN1, KREMEN2, KRIT1, KRR1, KRT10, KRT10-AS1, KRT18, KRT19,
KRT222, KRT7, KRT8, KRTAP13-1, KRTAP25-1, KRTCAP2, KRTCAP3, KSR1, KSR2, KTI12, KTN1, KXD1, KY, KYAT1, KYAT3, L1CAM, L2HGDH, L3HYPDH, L3MBTL1, L3MBTL3, L3MBTL4, LACC1, LACTB, LACTB2, LAD1,
LAGE3, LAMA1, LAMA2, LAMA3, LAMA4, LAMA5, LAMB1, LAMB2, LAMB3, LAMC1, LAMC2, LAMC3, LAMP1, LAMP3, LAMTOR1, LAMTOR2, LAMTOR3, LAMTOR4, LAMTOR5, LANCL2, LAP3, LAPTM4A, LARGE2, LARP1B, LARP4,
LARP4B, LARP6, LARP7, LARS1, LARS2, LASP1, LATS1, LATS2, LAYN, LBH, LBHD1, LBHD2, LBR, LBX2, LCA5, LCA5L, LCLAT1, LCMT1, LCMT2, LCN10, LCOR, LCORL, LCP1, LCTL, LDAF1,
LDAH, LDB1, LDB2, LDHA, LDHB, LDHC, LDHD, LDLR, LDLRAD3, LDLRAD4, LDLRAP1, LEF1, LEFTY1, LEKR1, LEMD1, LEMD2, LEMD3, LENG1, LENG8, LEO1, LEPR, LEPROT, LEPROTL1, LETM1, LETM2,
LETMD1, LFNG, LGALS12, LGALS8, LGALSL, LGI2, LGI3, LGI4, LGMN, LGR4, LGR5, LGR6, LHB, LHCGR, LHFPL1, LHFPL2, LHFPL3, LHFPL4, LHFPL5, LHFPL6, LHPP, LHX1, LHX2, LHX4, LHX5,
LHX6, LHX9, LIAS, LIAT1, LIFR, LIG1, LIG3, LIG4, LILRB1, LIMA1, LIMCH1, LIMD1, LIMD2, LIME1, LIMK1, LIMK2, LIMS1, LIMS2, LIN28A, LIN28B, LIN37, LIN52, LIN54, LIN7A, LIN7B,
LIN7C, LIN9, LINC02881, LINGO1, LINS1, LIPA, LIPE, LIPG, LIPT1, LIPT2, LITAF, LIX1L, LKAAEAR1, LLGL1, LLGL2, LLPH, LMAN1, LMAN1L, LMAN2, LMAN2L, LMBR1, LMBR1L, LMBRD2, LMCD1, LMF1,
LMF2, LMLN, LMNA, LMNB1, LMNB2, LMNTD2, LMO1, LMO2, LMO3, LMO4, LMO7, LMOD1, LMTK1, LMTK2, LMTK3, LMX1A, LMX1B, LNP1, LNPEP, LNPK, LNX2, LOC102723971, LOC102724159, LOC102724594, LOC112694756,
LOC400499, LOC645967, LOC730098, LONP1, LONP2, LONRF1, LONRF2, LONRF3, LOX, LOXL3, LOXL4, LPAR1, LPAR2, LPAR3, LPAR5, LPAR6, LPCAT1, LPCAT2, LPCAT3, LPCAT4, LPGAT1, LPIN1, LPIN3, LPP, LPXN,
LRAT, LRATD1, LRATD2, LRBA, LRCH1, LRCH2, LRCH3, LRCH4, LRFN2, LRFN3, LRFN4, LRFN5, LRGUK, LRIF1, LRIG2, LRIG3, LRMDA, LRP1, LRP10, LRP11, LRP12, LRP1B, LRP2, LRP2BP, LRP3,
LRP4, LRP5, LRP5L, LRP6, LRP8, LRPAP1, LRPPRC, LRR1, LRRC1, LRRC10B, LRRC14, LRRC15, LRRC17, LRRC20, LRRC23, LRRC24, LRRC26, LRRC27, LRRC28, LRRC3, LRRC32, LRRC34, LRRC36, LRRC37A3, LRRC37B,
LRRC38, LRRC3B, LRRC4, LRRC40, LRRC41, LRRC42, LRRC43, LRRC45, LRRC46, LRRC47, LRRC49, LRRC4B, LRRC4C, LRRC52, LRRC55, LRRC56, LRRC57, LRRC58, LRRC59, LRRC61, LRRC63, LRRC7, LRRC71, LRRC73, LRRC74B,
LRRC75A, LRRC75B, LRRC8A, LRRC8B, LRRC8C, LRRC8D, LRRC8E, LRRC9, LRRCC1, LRRD1, LRRFIP1, LRRFIP2, LRRIQ1, LRRIQ3, LRRK1, LRRK2, LRRN1, LRRN2, LRRN4, LRRTM1, LRRTM4, LRSAM1, LRTM2, LRTOMT, LRWD1,
LSAMP, LSM1, LSM10, LSM11, LSM14A, LSM14B, LSM2, LSM3, LSM4, LSM5, LSM6, LSM7, LSM8, LSMEM2, LSR, LSS, LTA4H, LTAP1, LTBP1, LTBP2, LTBP3, LTBP4, LTBR, LTF, LTK,
LTN1, LTO1, LTV1, LUC7L, LUC7L2, LUC7L3, LURAP1, LURAP1L, LUZP1, LUZP2, LVRN, LY6G5C, LY6G6D, LY6G6E, LY6H, LY6L, LY75, LYAR, LYL1, LYLDT1, LYN, LYNX1, LYNX1-SLURP2, LYPD1, LYPD3,
LYPD5, LYPD6, LYPD6B, LYPLA2, LYPLAL1, LYRM1, LYRM2, LYRM4, LYRM7, LYRM9, LYSET, LYSMD1, LYSMD2, LYSMD3, LYSMD4, LYST, LZIC, LZTFL1, LZTR1, LZTS2, LZTS3, M1AP, M6PR, MAB21L1, MAB21L2,
MACF1, MACIR, MACO1, MACROD1, MACROD2, MACROH2A1, MACROH2A2, MAD1L1, MAD2L1, MAD2L1BP, MAD2L2, MADCAM1, MADD, MAEA, MAEL, MAF, MAF1, MAFA, MAFB, MAFF, MAFG, MAFK, MAGEA11, MAGED1, MAGED2,
MAGEE1, MAGEF1, MAGEL2, MAGI1, MAGI2, MAGI3, MAGIX, MAGOH, MAGOHB, MAIP1, MAJIN, MAK, MAK16, MAL2, MALRD1, MALSU1, MALT1, MAMDC2, MAMDC4, MAML1, MAML2, MAML3, MAMLD1, MAMSTR, MAN1A1,
MAN1A2, MAN1B1, MAN1C1, MAN2A1, MAN2A2, MAN2B1, MAN2B2, MAN2C1, MANBA, MANBAL, MANEA, MANEAL, MANF, MANSC1, MAOA, MAOB, MAP1A, MAP1B, MAP1LC3A, MAP1LC3B, MAP1LC3C, MAP1S, MAP2, MAP2K1, MAP2K2,
MAP2K3, MAP2K4, MAP2K5, MAP2K6, MAP2K7, MAP3K1, MAP3K10, MAP3K11, MAP3K12, MAP3K13, MAP3K14, MAP3K15, MAP3K2, MAP3K20, MAP3K21, MAP3K3, MAP3K4, MAP3K5, MAP3K6, MAP3K7, MAP3K8, MAP3K9, MAP4, MAP4K1, MAP4K2,
MAP4K3, MAP4K4, MAP4K5, MAP6D1, MAP7, MAP7D1, MAP7D2, MAP9, MAPDA, MAPK1, MAPK10, MAPK11, MAPK12, MAPK13, MAPK14, MAPK1IP1L, MAPK3, MAPK4, MAPK6, MAPK7, MAPK8, MAPK8IP1, MAPK8IP2, MAPK8IP3, MAPK9,
MAPKAP1, MAPKAPK2, MAPKAPK3, MAPKAPK5, MAPKBP1, MAPRE2, MAPRE3, MAPT, MARCHF1, MARCHF10, MARCHF11, MARCHF2, MARCHF3, MARCHF4, MARCHF5, MARCHF6, MARCHF7, MARCHF8, MARCHF9, MARCKS, MARCKSL1, MARF1, MARK1, MARK3, MARK4,
MARS1, MARS2, MARVELD1, MARVELD2, MARVELD3, MASP1, MAST1, MAST2, MAST3, MAST4, MASTL, MAT1A, MAT2A, MATCAP1, MATCAP2, MATK, MATN1, MATN2, MATN3, MATN4, MATR3, MAU2, MAVS, MAX, MAZ,
MB, MB21D2, MBD1, MBD2, MBD3, MBD3L1, MBD4, MBD5, MBD6, MBIP, MBLAC1, MBLAC2, MBNL1, MBNL3, MBOAT1, MBOAT2, MBOAT7, MBP, MBTD1, MBTPS1, MBTPS2, MC5R, MCAM, MCAT, MCC,
MCCC1, MCCC2, MCEE, MCF2L, MCF2L2, MCFD2, MCHR2, MCIDAS, MCL1, MCM10, MCM2, MCM3AP, MCM4, MCM6, MCM7, MCM8, MCM9, MCMBP, MCMDC2, MCOLN1, MCOLN2, MCOLN3, MCPH1, MCRIP1, MCRIP2,
MCRS1, MCTP1, MCTP2, MCTS1, MCU, MCUB, MCUR1, MDC1, MDFI, MDFIC, MDGA1, MDGA2, MDH1, MDH1B, MDH2, MDK, MDM2, MDM4, MDN1, MDP1, ME1, ME2, ME3, MEA1, MEAF6,
MEAK7, MECOM, MECP2, MECR, MED1, MED10, MED11, MED12, MED12L, MED13, MED13L, MED14, MED15, MED16, MED17, MED18, MED19, MED20, MED21, MED22, MED23, MED24, MED25, MED26, MED27,
MED28, MED29, MED30, MED31, MED4, MED6, MED8, MED9, MEF2A, MEF2B, MEF2C, MEF2D, MEGF10, MEGF11, MEGF6, MEGF8, MEGF9, MEI1, MEIG1, MEIOB, MEIOC, MEIS1, MEIS2, MEIS3, MELK,
MELTF, MEMO1, MEN1, MEOX1, MEOX2, MEPCE, MERTK, MESP1, MESP2, MEST, MET, METAP1, METAP1D, METAP2, METRN, METRNL, METTL1, METTL13, METTL14, METTL15, METTL16, METTL17, METTL18, METTL21A, METTL22,
METTL23, METTL24, METTL25, METTL25B, METTL26, METTL27, METTL2A, METTL2B, METTL3, METTL4, METTL5, METTL6, METTL8, METTL9, MEX3A, MEX3B, MEX3C, MEX3D, MFAP1, MFAP2, MFAP3, MFAP3L, MFAP4, MFF, MFGE8,
MFHAS1, MFN1, MFN2, MFNG, MFRP, MFSD1, MFSD11, MFSD12, MFSD2A, MFSD2B, MFSD6, MFSD6L, MFSD8, MGA, MGARP, MGAT1, MGAT2, MGAT3, MGAT4A, MGAT4B, MGAT4D, MGAT5, MGAT5B, MGLL, MGME1,
MGMT, MGRN1, MGST1, MGST2, MGST3, MIA2, MIA3, MIB1, MIB2, MICAL1, MICAL2, MICAL3, MICALL1, MICALL2, MICB, MICOS10, MICOS10-NBL1, MICOS13, MICU2, MICU3, MID1, MID2, MIDN, MIEF1, MIEF2,
MIEN1, MIER1, MIER2, MIER3, MIF, MIF4GD, MIGA1, MIGA2, MIMS1, MIMS2, MINAR1, MINDY1, MINDY2, MINDY3, MINDY4, MINK1, MINPP1, MIOS, MIP, MIPEP, MIPOL1, MIR1915HG, MIR9-1HG, MIS12, MIS18A,
MIS18BP1, MISFA, MISO1, MISP3, MITD1, MITF, MIX23, MIXL1, MKI67, MKKS, MKLN1, MKNK1, MKNK2, MKRN1, MKRN2, MKS1, MKX, MLEC, MLF1, MLF2, MLH1, MLKL, MLLT1, MLLT10, MLLT3,
MLLT6, MLNR, MLPH, MLST8, MLX, MLXIP, MLXIPL, MLYCD, MMAB, MMACHC, MMADHC, MMD, MMD2, MME, MMEL1, MMP11, MMP12, MMP14, MMP15, MMP16, MMP17, MMP19, MMP2, MMP23B, MMP24,
MMP24OS, MMP25, MMP26, MMP28, MMP9, MMRN2, MMS19, MMS22L, MMUT, MN1, MNAT1, MND1, MNMIP1, MNS1, MNT, MNX1, MOAP1, MOB1A, MOB1B, MOB2, MOB3A, MOB3B, MOB3C, MOB4, MOBP,
MOCOS, MOCS1, MOCS2, MOCS3, MOG, MOGAT1, MOGAT3, MOGS, MOK, MON1A, MON1B, MON2, MORC2, MORC3, MORC4, MORF4L1, MORF4L2, MORN1, MORN2, MORN3, MORN4, MORN5, MOSMO, MOSPD1, MOSPD2,
MOSPD3, MOV10, MOV10L1, MOXD1, MPC1, MPC2, MPDU1, MPDZ, MPG, MPHOSPH10, MPHOSPH6, MPHOSPH8, MPHOSPH9, MPI, MPIG6B, MPLKIP, MPND, MPP2, MPP3, MPPE1, MPPED1, MPPED2, MPRIP, MPST, MPV17,
MPV17L, MPV17L2, MPZ, MPZL1, MPZL2, MPZL3, MRAP2, MRC2, MRE11, MRFAP1, MRFAP1L1, MRGBP, MRGPRF, MRGPRG, MRI1, MRM1, MRM2, MRM3, MRNIP, MRO, MROH1, MROH5, MROH6, MROH8, MRPL1,
MRPL10, MRPL11, MRPL12, MRPL13, MRPL14, MRPL15, MRPL16, MRPL17, MRPL18, MRPL19, MRPL2, MRPL20, MRPL21, MRPL22, MRPL24, MRPL27, MRPL28, MRPL3, MRPL30, MRPL32, MRPL33, MRPL34, MRPL35, MRPL36, MRPL37,
MRPL38, MRPL39, MRPL4, MRPL40, MRPL41, MRPL42, MRPL43, MRPL44, MRPL46, MRPL47, MRPL48, MRPL49, MRPL50, MRPL51, MRPL52, MRPL54, MRPL55, MRPL57, MRPL58, MRPL9, MRPS10, MRPS11, MRPS12, MRPS14, MRPS15
